# ESOPHAGUS

Organism: Homo sapiens
Source: Enrichr library TISSUES Curated 2025
Set type: genes or proteins expressed in a tissue or cell type
Resource: https://tissues.jensenlab.org/Search

Genes (68):
ACADSB ADH7 ANAPC5 ANKS3 AQP3 ARL6IP1 ARL6IP6 BCL11B CAAP1 CALML3 CCDC159 CEACAM7 CES1 CFH CRNN CTSB DDX20 DERL1 DSN1 ECHDC3 EFCAB7 ENTPD3 FAM76A IL1RN IL22RA1
IL36A KRT78 LCN2 LSP1 MAGEA12 MAGEA9 MAGEA9B MFSD1 MMP10 MMP12 MMP13 MUC21 NRBF2 PARN PAX9 PGLYRP4 PLOD2 PPWD1 RAET1E RBP1 RHCG RNF19B SCEL SDR9C7 SERPINB4
SERPINB5 SERPINB8 SLC1A5 SLC25A21 SNX16 SOX15 SPINK7 TBC1D22A TGM1 TMPRSS11A TMPRSS11B TNFAIP8L2-SCNM1 TUBB3 USP40 VBP1 YAP1 ZNF558 ZNF780A
